OR2AG1 (Homo sapiens): relations recorded in curated interaction databases

OR2AG1 interacts with MPDZ (IntAct) [PMID 19909339].